Organism: Homo sapiens
Source: Enrichr library DisGeNET
Set type: genes associated with a disease
Resource: https://www.disgenet.org

Genes (24):
ACVRL1, AKT1, BRAF, CCM2, ENG, GDF2, GNPTAB, HRAS, KLLN, KRAS, KRIT1, MAP2K1, MAP2K2, MTM1, NOTCH1, NRAS, PIK3CA, PTEN, SDHB, SDHC, SDHD, SEC23B, SMAD4, TEK

Gene set: Hemangioma, Cavernous
